Gene set: PMC7866651 F8
Species: Homo sapiens
Database: Enrichr library PFOCR Pathways 2023
Study: PMC7866651
Set type: genes read from a pathway figure of a published paper
Resource: https://pfocr.wikipathways.org/

Genes (9):
GAPDHS, INS2, LDHA, INS, ELOVL6, MB, INSR, HSPB1, TG
